GO term: glycine catabolic process
Species: Homo sapiens
Database: Gene Ontology annotations
Description: The chemical reactions and pathways resulting in the breakdown of glycine.
Identifier: GO:0006546
Synonyms: glycine breakdown; glycine catabolism; glycine degradation
Parent terms: is a glycine metabolic process; is a amino acid catabolic process; is a proteinogenic amino acid catabolic process
Child terms with annotated genes: glycine decarboxylation via glycine cleavage system (3)
Aspect: biological process
Evidence codes: IDA direct assay; IEA electronic annotation; TAS traceable author statement

Genes annotated directly (2):
- AMT (aminomethyltransferase): involved in, TAS PMID:9600239; TAS; IEA
- GLDC (glycine decarboxylase): involved in, TAS PMID:1996985; IDA PMID:28244183; IEA

Further genes annotated to more specific terms (1):
GCSH
